ribonuclease P complex
Xenopus laevis, Gene Ontology annotations

A ribonucleoprotein complex that catalyzes cleavage of the leader sequence of precursor tRNAs (pre-tRNAs), generating the mature 5' end of tRNAs.

Identifier: GO:0030677
Synonyms: RNase P complex
Parent terms: is a endoribonuclease complex; is a ribonucleoprotein complex
Child terms with annotated genes: multimeric ribonuclease P complex (5)
Aspect: cellular component
Evidence codes: IEA electronic annotation

Genes annotated directly: part of, IEA (4):
pop4.L, pop5.L, rpp14.S, rpp40.L

Further genes annotated to more specific terms (4):
- rpp38.S (ribonuclease P/MRP 38kDa subunit S homeolog)
- pop7.S (POP7 homolog, ribonuclease P/MRP subunit S homeolog)
- pop7.L (POP7 homolog, ribonuclease P/MRP subunit L homeolog)
- pop1.L (POP1 homolog, ribonuclease P/MRP subunit L homeolog)
